microRNA set: tryptophan catabolic process (GO:0006569)
Species: Homo sapiens
Database: miEAA, GO Annotations indirect mature

microRNAs (24):
- hsa-miR-106a-3p
- hsa-miR-1277-5p
- hsa-miR-153-3p
- hsa-miR-190a-3p
- hsa-miR-2115-3p
- hsa-miR-302c-5p
- hsa-miR-302f
- hsa-miR-3074-3p
- hsa-miR-3143
- hsa-miR-329-3p
- hsa-miR-361-5p
- hsa-miR-362-3p
- hsa-miR-3941
- hsa-miR-4494
- hsa-miR-4789-3p
- hsa-miR-4789-5p
- hsa-miR-4803
- hsa-miR-499b-5p
- hsa-miR-501-3p
- hsa-miR-5011-5p
- hsa-miR-502-3p
- hsa-miR-603
- hsa-miR-6793-3p
- hsa-miR-8485
